Organism: Homo sapiens
Source: DIANA-TarBase v9

Targets supported by HITS-CLIP (50):
- A2M (alpha-2-macroglobulin)
- ACADVL (acyl-CoA dehydrogenase very long chain)
- AHCY (adenosylhomocysteinase)
- ATN1 (atrophin 1)
- BAZ2B (bromodomain adjacent to zinc finger domain 2B)
- BNIP2 (BCL2 interacting protein 2)
- BPTF (bromodomain PHD finger transcription factor)
- BRAF (B-Raf proto-oncogene, serine/threonine kinase)
- C14orf93 (chromosome 14 open reading frame 93)
- CDR2L (cerebellar degeneration related protein 2 like)
- CHD8 (chromodomain helicase DNA binding protein 8)
- CKAP5 (cytoskeleton associated protein 5)
- DCTN1 (dynactin subunit 1)
- DST (dystonin)
- EIF6 (eukaryotic translation initiation factor 6)
- ENSG00000261582
- EPB41L5 (erythrocyte membrane protein band 4.1 like 5)
- GJD2 (gap junction protein delta 2)
- GPRC5A (G protein-coupled receptor class C group 5 member A)
- HERC4 (HECT and RLD domain containing E3 ubiquitin protein ligase 4)
- IGF1R (insulin like growth factor 1 receptor)
- ISY1-RAB43 (ISY1-RAB43 readthrough)
- ITPRID2 (ITPR interacting domain containing 2)
- KCNA5 (potassium voltage-gated channel subfamily A member 5)
- KCNJ6 (potassium inwardly rectifying channel subfamily J member 6)
- KCTD3 (potassium channel tetramerization domain containing 3)
- KIF5A (kinesin family member 5A)
- KMT2A (lysine methyltransferase 2A)
- LGALSL (galectin like)
- N4BP2 (NEDD4 binding protein 2)
- NCAM1 (neural cell adhesion molecule 1)
- NR3C1 (nuclear receptor subfamily 3 group C member 1)
- NSD1 (nuclear receptor binding SET domain protein 1)
- NUP210 (nucleoporin 210)
- PDCD11 (programmed cell death 11)
- PHF23 (PHD finger protein 23)
- PLXNC1 (plexin C1)
- PROX1 (prospero homeobox 1)
- RAB43 (RAB43, member RAS oncogene family)
- RESF1 (retroelement silencing factor 1)
- RUNX1T1 (RUNX1 partner transcriptional co-repressor 1)
- SETD5 (SET domain containing 5)
- SF3A3 (splicing factor 3a subunit 3)
- SLTM (SAFB like transcription modulator)
- TMEM127 (transmembrane protein 127)
- TNS3 (tensin 3)
- TRAPPC10 (trafficking protein particle complex subunit 10)
- USP34 (ubiquitin specific peptidase 34)
- YEATS2 (YEATS domain containing 2)
- ZFR (zinc finger RNA binding protein)

Targets supported by HITS-CLIP, PAR-CLIP (2):
CD2AP, CPD

Targets supported by PAR-CLIP (129):
MTMR12, PPIB, INPP5B, ZER1, SPRED1, PAN2, RFK, PCDH18, PRRC2C, TMEM97, FRS2, CDK17, TNRC6A, RBM10, PTAR1, EIF3I, PITX1, ZFAND5, TXN, MYO10, AMD1, H2BC4, CLCN5, DHX32, GGA2,
FOXP2, RPL28, RBM27, MYNN, RFC5, RPS14, CNOT4, ADAM17, SPAG7, TAF7, ZWILCH, H2AC8, MAZ, AGO4, DYRK1A, ERBIN, SF3B1, PIM2, RDX, EFCAB14, SEC23IP, UBN2, TRIB1, MARCHF9, RAB11A,
UFM1, ZFHX3, XRCC6, PRIM1, NPAT, CBX5, TXNL1, NAP1L2, COX5A, SH3GL2, HNRNPC, GTF2H1, TRIM56, WDR5, CUX1, DCAF16, PSMD3, TCERG1, DDX5, NDUFS3, IDI1, ATF7IP, MKNK2, HNRNPUL1, CSTPP1,
GRPEL2, MCM7, ZNF217, MTHFD2, HAPSTR1, DCTN5, MAP3K5, REPS1, ATF6B, ZNF710, AASDH, MT-ATP8, RPS16, PEX2, YTHDF2, ZFP91, SLC11A2, PIAS4, SCAF4, MT-ND5, PAIP2, SERF2, RPL5, SEC23B, FBXO28,
STK24, MT-CYB, CAPZB, NONO, GPRIN3, ZFYVE27, PJA2, RNPS1, RFX7, ARID5B, RNF44, ARHGEF39, ENSG00000284292, KLF10, CXXC1, CCT5, ITPR1, ARF6, MRPL10, CLUH, CPNE1, PHLPP1, KCNN3, SERPINB9, ATP5MG,
ECH1, EPS15L1, PLEKHB2, HDAC1

microRNA: hsa-miR-378g
